Organism: Homo sapiens
Source: Rat Genome Database disease ontology annotations
Evidence codes: IAGP association of genotype and phenotype

Genes annotated directly (1):
- COL1A1 (collagen type I alpha 1 chain): IAGP from OMIM; IAGP from ClinVar PMID:10739762; IAGP from ClinVar PMID:11113887; 14 more

Disease: Combined Osteogenesis Imperfecta and Ehlers-Danlos Syndrome 1
Identifier: DOID:9006782
Synonyms: OIEDS1; OIEDS syndrome 1
Parent terms: is a Combined Osteogenesis Imperfecta and Ehlers-Danlos Syndrome
